Organism: Danio rerio
Source: Gene Ontology annotations
Aspect: biological process
Evidence codes: IEA electronic annotation

Genes annotated directly (1):
- slc17a9a (solute carrier family 17 member 9a): involved in, IEA

Further genes annotated to more specific terms (12):
slc25a26 lrrc8ab slc25a42 slc25a17 si:zfos-323e3.4 slc25a51b slc25a24 si:dkey-251i10.1 lrrc8c slc25a17l slc25a23b shoc2

GO term: purine-containing compound transmembrane transport
The process in which a purine-containing compound is transported across a membrane. A purine-containing compound is any compound that contains purine or a formal derivative thereof.
Identifier: GO:0072530
Synonyms: purine-containing compound membrane transport
Parent terms: is a transmembrane transport; is a nitrogen compound transport
Child terms with annotated genes: purine nucleoside transmembrane transport (1); coenzyme A transmembrane transport (3); NAD transmembrane transport (3); mitochondrial ADP transmembrane transport (2); guanine nucleotide transmembrane transport (4); mitochondrial ATP transmembrane transport (4)
